# Bulge stem cell, Skin

Organism: Mus musculus
Source: CellMarker 2.0
Tissue: Skin
Condition: normal

Marker genes (3):
- Cd34 (CD34 antigen): experiment (PMID 23483385)
- Integrin alpha-6: experiment (PMID 23483385)
- Nfatc1 (nuclear factor of activated T cells, cytoplasmic, calcineurin dependent 1): experiment (PMID 34108685)

Cell Ontology: CL:0002337
Papers: Analysis of bulge stem cells from the epidermis using flow cytometry. Methods in molecular biology (Clifton, N.J.) 2013 (PMID 23483385) | Tracing the origin of hair follicle stem cells. Nature 2021 (PMID 34108685)
